Disease: autosomal recessive spinocerebellar ataxia 23
Species: Caenorhabditis elegans
Database: Alliance of Genome Resources disease annotations
Description: An autosomal recessive cerebellar ataxia characterized by epilepsy, intellectual disability, and gait ataxia that has material basis in homozygous or compound heterozygous mutation in the TDP2 gene on chromosome 6p22.3.
Identifier: DOID:0111613
Synonyms: autosomal recessive cerebellar ataxia-epilepsy-intellectual disability syndrome due to TUD deficiency; SCAR23
Parent terms: is a autosomal recessive cerebellar ataxia
Evidence codes: IEA electronic annotation

Associated genes (1):
- tdpt-1 (5'-tyrosyl-DNA phosphodiesterase): implicated via orthology, IEA based on TDP2 (Hsa)
